Organism: Mus musculus
Source: Mouse Genome Informatics, Mammalian Phenotype annotations of single-gene genotypes

Genes whose perturbation gives this phenotype (21):
- Tlr5 (toll-like receptor 5): Tlr5<tm1Aki>/Tlr5<tm1Aki> PMID:16829963
- Mavs (mitochondrial antiviral signaling protein): Mavs<tm1Aki>/Mavs<tm1Aki> PMID:18178804
- Fcer1g (Fc receptor, IgE, high affinity I, gamma polypeptide): Fcer1g<tm1Rav>/Fcer1g<tm1Rav> PMID:20493731
- Tirap (toll-interleukin 1 receptor (TIR) domain-containing adaptor protein): Tirap<tm1Aki>/Tirap<tm1Aki> PMID:16461338
- 1700016L21Rik (RIKEN cDNA 1700016L21 gene): 1700016L21Rik<Tg(Itgax-HBEGF/EGFP)57Lan>/0 PMID:17389237
- Ticam1 (TIR domain containing adaptor molecule 1): Ticam1<tm1Aki>/Ticam1<tm1Aki> PMID:18178804
- Tlr2 (toll-like receptor 2): Tlr2<tm1Aki>/Tlr2<tm1Aki> PMID:16461338
- Ikbkg (inhibitor of kappaB kinase gamma): Ikbkg<tm1Dwb>/Ikbkg<tm1Dwb> PMID:18490708
- Myd88 (myeloid differentiation primary response gene 88): Myd88<tm1Aki>/Myd88<tm1Aki> PMID:16461338
- Card9 (caspase recruitment domain family, member 9): Card9<tm1Tks>/Card9<tm1Tks> PMID:20493731
- Slc15a4 (solute carrier family 15, member 4): Slc15a4<tm1Tkyo>/Slc15a4<tm1Tkyo> PMID:21277849
- Tlr9 (toll-like receptor 9): Tlr9<tm1Aki>/Tlr9<tm1Aki> PMID:16461338
- Tlr7 (toll-like receptor 7): Tlr7<tm1Aki>/Tlr7<tm1Aki> PMID:16461338
- Ifngr1 (interferon gamma receptor 1): Ifngr1<tm1.2Rds>/Ifngr1<tm1.2Rds> PMID:24048899
- Clec4n (C-type lectin domain family 4, member n): Clec4n<tm1Yiw>/Clec4n<tm1Yiw> PMID:20493731
- Unc93b1 (unc-93 homolog B1, TLR signaling regulator): Unc93b1<3d>/Unc93b1<3d> PMID:16415873; Unc93b1<3d>/Unc93b1<3d> PMID:20457904; Unc93b1<tm1.1Kmiy>/Unc93b1<tm1.1Kmiy> PMID:21683627
- AW112010 (expressed sequence AW112010): AW112010<em2Flv>/AW112010<em2Flv> PMID:30542152
- Ccl2 (C-C motif chemokine ligand 2): Ccl2<tm1Rol>/Ccl2<tm1Rol> PMID:16728728
- Lgmn (legumain): Lgmn<tm1Cptr>/Lgmn<tm1Cptr> PMID:19879164
- Tnip1 (TNFAIP3 interacting protein 1): Tnip1<Gt(E059E05)Wrst>/Tnip1<Gt(E059E05)Wrst> PMID:22011580
- Irak4 (interleukin-1 receptor-associated kinase 4): Irak4<tm1Aki>/Irak4<tm1Aki> PMID:17485511; Irak4<tm2Aki>/Irak4<tm2Aki> PMID:17485511

Phenotype: decreased interleukin-12b secretion
reduction in the production or release of the p40 cytokine subunit that is a component of both interleukin-12 and interleukin-23
Identifier: MP:0008670
Synonyms: decreased IL-12b secretion; decreased IL-12p40 secretion; decreased IL-23b secretion; decreased IL-23p40 secretion; decreased interleukin-12 beta chain secretion; decreased interleukin-12p40 secretion
Parent terms: is a abnormal interleukin-12b secretion
